Organism: Drosophila melanogaster
Source: Gene Ontology annotations
Aspect: molecular function
Evidence codes: IBA biological aspect of ancestor; IDA direct assay; IEA electronic annotation; NAS non-traceable author statement

Genes annotated directly (2):
- Atac2 (Ada2a-containing complex component 2): enables, IDA PMID:18327268
- Naa40 (N(alpha)-acetyltransferase 40): enables, IEA; IBA

Complexes and other annotated entities (1):
- NuA4 histone acetyltransferase complex: enables, NAS PMID:32432549

GO term: histone H2A acetyltransferase activity
Catalysis of the reaction: acetyl-CoA + histone H2A L-lysine = CoA + histone H2A N6-acetyl-L-lysine.
Identifier: GO:0043998
Synonyms: H2A histone acetylase activity; H2A histone acetyltransferase activity; H2A histone lysine N-acetyltransferase activity
Parent terms: is a histone acetyltransferase activity
